Organism: Macaca mulatta
Source: Gene Ontology annotations
Aspect: biological process
Evidence codes: IBA biological aspect of ancestor; IEA electronic annotation

Genes annotated directly (4):
- CBLN1 (cerebellin 1 precursor): involved in, IBA; IEA
- CBLN2 (cerebellin 2 precursor): involved in, IBA; IEA
- CBLN4 (cerebellin 4 precursor): involved in, IBA; IEA
- IGSF21 (immunoglobin superfamily member 21): involved in, IEA; IBA

Genes annotated directly: involved in, IBA (6):
- C1QL3 (complement C1q like 3)
- C1QTNF3 (C1q and TNF related 3)
- CBLN3 (cerebellin 3 precursor)
- C1QL2 (complement C1q like 2)
- C1QL4 (complement C1q like 4)
- C1QL1 (complement C1q like 1)

Further genes annotated to more specific terms (9):
- BDNF (brain derived neurotrophic factor)
- CNR2 (cannabinoid receptor 2)
- EFNB3 (ephrin B3)
- F2R (coagulation factor II thrombin receptor)
- GRID1 (glutamate ionotropic receptor delta type subunit 1)
- GRID2 (glutamate ionotropic receptor delta type subunit 2)
- GUCY1A1 (guanylate cyclase 1 soluble subunit alpha 1)
- NTRK2 (neurotrophic receptor tyrosine kinase 2)
- PLAT (plasminogen activator, tissue type)

GO term: trans-synaptic signaling, modulating synaptic transmission
Cell-cell signaling between presynapse and postsynapse, across the synaptic cleft, that modulates the synaptic transmission properties of the synapse.
Identifier: GO:0099550
Parent terms: is a modulation of chemical synaptic transmission; is a trans-synaptic signaling
Child terms with annotated genes: trans-synaptic signaling by BDNF, modulating synaptic transmission (3); trans-synaptic signaling by lipid, modulating synaptic transmission (2); trans-synaptic signaling by soluble gas, modulating synaptic transmission (1); trans-synaptic signaling by trans-synaptic complex, modulating synaptic transmission (7)
